Organism: Homo sapiens
Source: Human Phenotype Ontology gene annotations

Genes with this phenotype in their diseases (1):
- GDF5 (growth differentiation factor 5): brachydactyly type C (OMIM:113100, frequent)

Phenotype: Enlarged epiphysis of the middle phalanx of the 2nd finger
Identifier: HP:0009516
Synonyms: Enlarged end part of the middle bone of the index finger
Parent terms: is a Enlarged epiphyses of the 2nd finger; is a Abnormality of the epiphysis of the middle phalanx of the 2nd finger; is a Enlarged epiphyses of the middle phalanges of the hand
